Organism: Caenorhabditis elegans
Source: WormEnrichr library Anatomic Associations WormBase 2018
Set type: genes associated with an anatomical structure

Genes (39):
- ace-3 (Carboxylic ester hydrolase)
- ace-4 (Carboxylic ester hydrolase)
- anmt-2 (Nicotinamide N-methyltransferase)
- cbs-1 (Cystathionine beta-synthase cbs-1)
- cdr-4 (CaDmium Responsive)
- ceh-22 (Homeobox domain-containing protein;Homeobox protein ceh-22)
- cfi-1 (AT-rich interactive domain-containing protein cfi-1)
- eat-5 (Innexin eat-5)
- egl-19 (Voltage-dependent L-type calcium channel subunit alpha)
- elt-4 (putative transcription factor elt-4)
- F01F1.2 (COX assembly mitochondrial protein)
- F54C9.7 (uncharacterized protein)
- gly-11 (Putative polypeptide N-acetylgalactosaminyltransferase 11)
- ilys-3 (Invertebrate-type lysozyme 3)
- inx-10 (Innexin;Innexin-10)
- inx-11 (Innexin;Innexin-11)
- inx-14 (Innexin-14)
- inx-2 (Innexin-2)
- inx-3 (Innexin-3)
- inx-7 (Innexin;Innexin-7)
- inx-8 (Innexin-8)
- inx-9 (Innexin)
- K05B2.2 (RAB6-interacting golgin;Ras-associating domain-containing protein)
- lam-3 (Laminin subunit alpha lam-3)
- let-60 (Ras protein let-60)
- lev-11 (Levamisole resistant protein 11;Tropomyosin;Tropomyosin isoforms a/b/d/f;Tropomyosin isoforms c/e)
- mrpl-44 (Large ribosomal subunit protein mL44)
- mvb-12 (Multivesicular body subunit 12A)
- myo-2 (Myosin-2)
- myrf-1 (Myelin regulatory factor homolog 1, N-terminal)
- ooc-5 (Torsin-like protein)
- pac-1 (GTPase-activating protein pac-1;PH domain-containing protein;Rho-GAP domain-containing protein)
- pnc-1 (nicotinamidase)
- sap-49 (Splicing factor 3B subunit 4)
- spp-7 (Saposin B-type domain-containing protein)
- sulp-3 (Sulfate permease family protein 3)
- tbx-2 (T-box protein 2)
- W05B10.4 (Ras-associating domain-containing protein)
- Y47D3A.14 (CMP/dCMP-type deaminase domain-containing protein)

Gene set: pm7(WBbt:0003721)
